# Cyclic thrombocytopenia

Organism: Homo sapiens
Source: Enrichr library Rare Diseases AutoRIF ARCHS4 Predictions
Set type: genes associated with a disease
Resource: https://amp.pharm.mssm.edu/geneshot/

Genes (200):
BHMT2, F2, ACSL1, RXRA, ASGR2, C8A, BAAT, LRG1, NUCB1, CSF2RB, TMT1A, ADH4, F11, AFM, ITIH4, CFHR4, APOC2, HPN, LGALS9, G6PC1, CYP2C9, APOC3, SAA4, CPB2, CFB,
FGB, FGL1, SELENOP, C9, UGT1A4, TNFAIP2, UGT2B7, C5, ABCB11, INHBC, PILRA, C8B, BCL3, ACOX2, C1RL, DPYS, VNN1, C1QC, SLC22A1, RNF19B, PSAP, TF, SQOR, HAL, IL6R,
ARHGEF10L, ANGPTL3, ACAA1, FGA, UGT2B4, ITGAX, ARAP1, SERPINF2, FMO5, SPI1, CFHR2, AQP9, ASGR1, TOM1, SLC22A7, STK40, C4B, UROC1, AGXT, HSD17B6, C2, C6, APOF, SLCO2B1, ALDH4A1,
AGT, CREG1, CYP8B1, ADH1A, MST1, C5AR1, CD68, SLC15A3, F5, CD302, IFNGR2, APCS, FCGRT, SEC16B, GRN, MBL2, TNFRSF1B, CCR1, A2M, AOX1, SERPINA1, ACSM5, PIK3R5, C4A, KNG1,
SLCO1B1, GJB1, HNMT, CTSZ, ITIH3, TMBIM1, RP4-608O15.3, ALB, SERPINC1, HCK, HGFAC, MAN2B1, AMBP, SIGLEC9, TNIP1, NPL, ITIH2, OSCAR, LITAF, APOBR, GYS2, CHST15, SLC38A3, NINJ1, ORM1,
RP5-966M1.6, F13B, PAH, C4BPA, SDS, GLYCTK, FGG, SLC25A47, MTND4P20, LYN, TYMP, CFHR3, GCKR, PLEKHO2, EMILIN2, TDO2, TFR2, CYP27A1, GK, LILRB3, PLG, ABCB4, ORM2, MGAT1, SLC2A2,
C3, TMEM127, CEBPB, SERPING1, TLR8, HP, CYP2E1, AKR1C4, HPR, ITIH1, HAO1, PLGLB2, HGD, C3P1, MAT1A, SIGLEC1, ANG, SIRPA, CYP4F3, CFI, APOH, NCF2, SERPINA4, SERPIND1, VTN,
ABCG8, ADH6, CYP4A11, HPX, NR1I2, APOC4-APOC2, ARG1, UGT2B10, PROC, FTCD, F7, CYP2C8, TLR2, CTSS, PRODH2, F9, APOC1, SNTB1, PON1, HPD, IL13RA1, CFHR5, LILRB2, APOA5, PRKCD
